Organism: Homo sapiens
Source: Enrichr library Cancer Cell Line Encyclopedia
Set type: genes highly expressed in a cancer cell line relative to other lines
Resource: https://portals.broadinstitute.org/ccle/home

Genes (199):
SIX2, PRRX2, PRRX1, CD248, BST1, SFRP4, GSTM5, FNDC1, TGFB3, CACNA1A, NPR3, SLC12A4, MN1, KRTAP1-5, CHRDL2, LOC285456, SCRG1, DKK2, PTGIS, KCNK2, ADAMTSL4, LOC100507066, SMPD1, FGF7, ANGPTL2,
WDR87, NAALADL2, NGF, TBC1D19, ACOT12, ADH1B, SHISAL1, SSC5D, STATH, GFRA1, LRRC2, C1QTNF1, PDGFRA, BMERB1, ITGBL1, C1QTNF2, VMO1, DOK1, RUSC2, AQP1, COL5A3, EBF2, GRIA3, ELN, SGCD,
C11orf87, LRRN4CL, PLA2R1, THBS4, OLFML1, RSPO2, LTBP2, CPXM2, FGL2, GNA14, LOC100507632, SFRP1, KRTAP1-3, LHX8, TTTY14, IL33, PAMR1, FAM20A, DCN, GREM2, LIMS2, NFATC4, PDGFRB, LOC100507165, SSTR1,
P4HA3, TNS1, MEDAG, EPHA5, MEOX2, PLAC9, NPR2, FREM3, ISLR, KRT33B, CALCOCO1, SLIT3, TNFSF12, GK2, ERCC6, LOC100192378, NEGR1, SCFD2, ENG, ATOH8, TMEM119, FLG, LOC729420, C17orf67, NGEF,
IGFBP1, SCARA5, HSPB2, HECW2, WBP1L, CRLF1, COMP, PRELP, MEF2A, SULF1, VSIR, JCAD, HSPB6, ADAMTS2, BOC, COX7A1, LOC283624, ABI3BP, SYNE1, ECM2, XG, CNTN3, CACNA1C, PLPP3, ASPN,
ZNF575, FMOD, FAM43A, ESM1, LOC100506834, TEK, LOC100507257, ECRG4, CALHM5, LOC100506414, ARSB, IL33R, IDUA, EBF3, SFRP2, TAFA5, PRG4, NTNG1, MRGPRF, PTGS1, MXRA8, ZNF295-AS1, CDO1, SNED1, NLGN4Y,
PENK, ANKRD35, FGF1, RTN4RL1, RAI2, MFAP5, TSPAN11, PODN, TMEM132B, HSPB7, PRRT1, NTM, LOXL3, TWIST2, A4GALT, HSPG2, LRP1, VASN, IL17D, PEAK1, DOK5, ZBTB47, PGBD3, KAZALD1, GALNT15,
CERCAM, MBNL1-AS1, OSR1, PHLDB1, IGF1, TEX36, FZD1, ITGA10, SPATA25, COL8A2, MKX, CTIF, KCNB1, NXPH3, CHODL, RASL12, PLCD1, LAMA2, NR4A1, OMD, LOC388630, COL15A1, TRH, OLFML2B

Set: TE159T SOFT TISSUE
